Organism: Homo sapiens
Source: miEAA, NPInter mature

microRNAs (6):
hsa-miR-16-1-3p hsa-miR-183-3p hsa-miR-216b-5p hsa-miR-23b-3p hsa-miR-27b-3p hsa-miR-744-3p

microRNA set: TSR1
